Kinase: CDK10 (cyclin dependent kinase 10)
Species: Homo sapiens
Database: KEA3, BioGRID 2021 library
Content: binding partners from BioGRID

Interacting proteins (16):
RNASEH2A ETS2 PIN1 ACTBL2 FBXO7 MGMT HSPA8 ACTB ACTA2 LRATD2 PRKD2 RNF115 CCT2 SEMG2 CCR4 PLS1
